Organism: Homo sapiens
Source: TransmiR v3, ChIP-seq

Level 1: binding at a predicted promoter (6):
hsa-mir-10396a, hsa-mir-12122, hsa-mir-12136, hsa-mir-3648-2, hsa-mir-3921, hsa-mir-7978

Level 2: binding at a promoter supported by high-throughput data (1):
- hsa-mir-4485

Transcription factor: ERCC6 (ERCC excision repair 6, chromatin remodeling factor)
